Compounds and their targets, DGIdb
Organism: Homo sapiens
Each line gives the genes, then the name.

F2R (agonist; GuideToPharmacology) -> F16357
F2R (agonist; GuideToPharmacology) -> [3H]HATRAP
F2R (agonist; GuideToPharmacology) -> TFLLR-NH2
F2R (inhibitor; ChEMBL) -> VORAPAXAR SULFATE
F2R (inhibitor; ChEMBL) -> PZ-128
F2R (inhibitor; ChEMBL, GuideToPharmacology, TTD) -> ATOPAXAR
F2R (inhibitor; GuideToPharmacology) -> SCH-79797
F2R (inhibitor; GuideToPharmacology) -> RWJ-56110
F2R (inhibitor; GuideToPharmacology, TTD, TdgClinicalTrial); F2RL3 (TdgClinicalTrial); F2RL2 (TdgClinicalTrial) -> VORAPAXAR
F2RL1 (agonist; DTC, GuideToPharmacology) -> AC264613
F2RL1 (agonist; DTC, GuideToPharmacology) -> AC-55541
F2RL1 (agonist; GuideToPharmacology) -> GB110
F2RL1 (agonist; GuideToPharmacology) -> SLIGKV-NH2
F2RL1 (agonist; GuideToPharmacology) -> ISOX-CHA-CHG-ARK(SULFO-CY5)-NH2
F2RL1 (agonist; GuideToPharmacology) -> 2-FUROYL-LIGRLO-AMIDE
F2RL1 (agonist; GuideToPharmacology) -> 2-FUROYL-LIGRL[N-(ALEXA FLUOR 594)-O]-NH2
F2RL1 (agonist; GuideToPharmacology) -> SLIGRL-NH2
F2RL1 (agonist; GuideToPharmacology) -> AZ2429
F2RL1 (agonist; GuideToPharmacology) -> ISOX-CHA-CHG-ALA-ARG-DPR(4FB)-NH2
F2RL1 (agonist; GuideToPharmacology) -> 2-FUROYL-LIGRL[N[3H]PROPIONYL]-O-NH2
F2RL1 (agonist; GuideToPharmacology) -> [3H]2-FUROYL-LIGRL-NH2
F2RL1 (agonist; GuideToPharmacology) -> TRANS-CINNAMOYL-LIGRLO [N-[3H]PROPIONYL]-NH2
F2RL1 (agonist; GuideToPharmacology) -> AC-98170
F2RL1 (agonist; GuideToPharmacology) -> AY77
F2RL1 (inhibitor; GuideToPharmacology) -> AZ8838
F2RL1 (inhibitor; GuideToPharmacology) -> I-191
F2RL1 (inhibitor; GuideToPharmacology) -> P2PAL18S
F2RL1 (inhibitor; GuideToPharmacology) -> GB88
F2RL1 (inhibitor; GuideToPharmacology) -> AZ7188
F2RL1 (inhibitor; GuideToPharmacology) -> C391
F2RL1 (modulator; GuideToPharmacology) -> AZ3451
F2RL1 (modulator; GuideToPharmacology) -> I-287
F2RL2 (TdgClinicalTrial); F2RL3 (TdgClinicalTrial); F2R (TdgClinicalTrial) -> RUSALATIDE
F2RL3 (agonist; GuideToPharmacology) -> AYPGKF-NH2
F2RL3 (agonist; GuideToPharmacology) -> GYPGKF-NH2
F2RL3 (agonist; GuideToPharmacology) -> GYPGQV-NH2
F2RL3 (inhibitor; ChEMBL, GuideToPharmacology) -> BMS-986141
F2RL3 (inhibitor; GuideToPharmacology) -> ML354
F2RL3 (inhibitor; GuideToPharmacology) -> P4PAL-10
F2RL3 (inhibitor; GuideToPharmacology) -> BMS-986120
